# transferase activity, transferring alkyl or aryl (other than methyl) groups

Organism: Dictyostelium discoideum
Source: Gene Ontology annotations
Aspect: molecular function
Evidence codes: IBA biological aspect of ancestor; IEA electronic annotation

Catalysis of the transfer of an alkyl or aryl (but not methyl) group from one compound (donor) to another (acceptor).

Genes annotated directly (1):
- coq2 (4-hydroxybenzoate nonaprenyltransferase): enables, IEA; IBA

Genes annotated directly: enables, IEA (17):
cox10 DDB_G0268742 DDB_G0269330 DDB_G0271830 DDB_G0275279 DDB_G0278823 DDB_G0282867 DDB_G0283885 DDB_G0283887 DDB_G0287509 DDB_G0291436 DDB_G0295777 fdfT fps iptB iptC-1 iptC-2

Further genes annotated to more specific terms (49):
- agps (alkyl-dihydroxyacetonephosphate synthase)
- coq1 (hexaprenyl pyrophosphate synthetase)
- cysK (cysteine synthase)
- DDB_G0267822 (hypothetical protein)
- DDB_G0268138 (hypothetical protein)
- DDB_G0269726 (hypothetical protein)
- DDB_G0271892 (hypothetical protein)
- DDB_G0271958 (hypothetical protein)
- DDB_G0272632 (hypothetical protein)
- DDB_G0273153 (hypothetical protein)
- DDB_G0273923 (hypothetical protein)
- DDB_G0274081 (hypothetical protein)
- DDB_G0274223 (hypothetical protein)
- DDB_G0274263 (hypothetical protein)
- DDB_G0274705 (hypothetical protein)
- DDB_G0275791 (hypothetical protein)
- DDB_G0276351 (hypothetical protein)
- DDB_G0278491 (hypothetical protein)
- DDB_G0278997 (hypothetical protein)
- DDB_G0278999 (hypothetical protein)
- DDB_G0279905 (hypothetical protein)
- DDB_G0280317 (hypothetical protein)
- DDB_G0280881 (hypothetical protein)
- DDB_G0281875 (hypothetical protein)
- DDB_G0283575 (hypothetical protein)
- DDB_G0286341 (hypothetical protein)
- DDB_G0287077 (hypothetical protein)
- DDB_G0287793 (hypothetical protein)
- DDB_G0290291 (hypothetical protein)
- DDB_G0292030 (hypothetical protein)
- DDB_G0292976 (hypothetical protein)
- DDB_G0293122 (hypothetical protein)
- DDB_G0293222 (hypothetical protein)
- DDB_G0293840 (hypothetical protein)
- dhps (deoxyhypusine synthase)
- dph1 (diphthamide biosynthesis protein 1)
- dph2 (diphthamide biosynthesis protein 2)
- fntA (protein farnesyltransferase/geranylgeranyltransferase type I alpha subunit)
- fntB (protein farnesyltransferase beta subunit)
- fol1 (dihydro-6-hydroxymethylpterin pyrophosphokinase)
- ggps1 (geranylgeranyl diphosphate synthase 1)
- grxA (hypothetical protein)
- hemC (hydroxymethylbilane synthase)
- iptA (hypothetical protein)
- mai (maleylacetoacetate isomerase)
- metK (S-adenosylmethionine synthetase)
- rabggta (Rab geranylgeranyltransferase alpha subunit)
- rabggtb (Rab geranylgeranyltransferase beta subunit)
- spsA (hypothetical protein)

Identifier: GO:0016765
Synonyms: transferase activity, transferring alkyl or aryl groups, other than methyl groups
Parent terms: is a transferase activity
Child terms with annotated genes: cysteine synthase activity (2); dihydropteroate synthase activity (1); glutathione transferase activity (24); hydroxymethylbilane synthase activity (1); methionine adenosyltransferase activity (1); prenyltransferase activity (21); spermidine synthase activity (1); alkylglycerone-phosphate synthase activity (1); corrinoid adenosyltransferase activity (2); AMP dimethylallyltransferase activity (1); tRNA-uridine aminocarboxypropyltransferase activity (2); deoxyhypusine synthase activity (1); tRNA dimethylallyltransferase activity (3); 2-(3-amino-3-carboxypropyl)histidine synthase activity (2); rRNA small subunit aminocarboxypropyltransferase activity (1)
